# absent prenatal movement

Organism: Mus musculus
Source: Mouse Genome Informatics, Mammalian Phenotype annotations of single-gene genotypes

absence of any movements of a developing organism within the uterus

Genes whose perturbation gives this phenotype (1):
- Cacnb1 (calcium channel, voltage-dependent, beta 1 subunit): Cacnb1<tm1Rgg>/Cacnb1<tm1Rgg> PMID:8943043

Identifier: MP:0031495
Parent terms: is a abnormal prenatal movement
